N-acetylglucosamine-6-phosphate deacetylase activity
Candida tropicalis MYA-3404, Gene Ontology annotations

Catalysis of the reaction: H2O + N-acetyl-D-glucosamine 6-phosphate = acetate + D-glucosamine 6-phosphate.

Identifier: GO:0008448
Parent terms: is a hydrolase activity, acting on carbon-nitrogen (but not peptide) bonds, in linear amides; is a deacetylase activity
Aspect: molecular function
Evidence codes: IEA electronic annotation

Genes annotated directly (1):
- DAC1 (Dac1p): enables, IEA
